Organism: Homo sapiens
Source: Enrichr library Rummagene transcription factors
Set type: gene sets mined from supplementary tables of open-access papers
Resource: https://rummagene.com/

Genes (250):
YARS1, WDR46, ULBP3, PFAS, LLPH, NUCLEOLIN, FASTKD4, HSPA9, ADSL, PER2, CYB5D1, FLAD1, UTP4, FERMT1, QSOX2, TRMT1, MTERF3, SLC39A14, ARIH2, DDX21, GNL3, GAL, AEN, MRPL34, PRKAR1B,
TIMM44, NLN, RCC2, SERBP1, HEATR1, SIGMAR1, SLC25A22, ALKBH2, ULBP2, DKC1, TSEN2, SLC25A15, PHB1, HILPDA, NDUFAF2, PSAT1, NOP2, RAP1GAP2, NOP16, ZNHIT6, IGFLR1, RRP15, CARS1, IMPDH1, ATAD3C,
ALG3, ASNS, MMACHC, TTF2, MMS19, MTHFD2, BYSL, ELP3, SLC7A1, TNPO2, DPH2, YDJC, ABCE1, CCDC86, ANGEL1, PPAT, LSM10, ZNF511, SLC35F2, ALDH18A1, URB2, PUS7, MCRIP2, YBX3, PRKDC,
MAT2A, BOD1L2, KLF11, BOP1, TAP2, AGPAT5, TMEM43, GEMIN5, SLC29A1, GPT2, CAD, SIAH2, MYBBP1A, WDR36, MTFP1, TOMM5, ATAD3B, DNAJA3, FANCE, MPHOSPH10, SLC7A2, SLC3A2, SLC5A6, MPZL2, GTPBP4,
MRPS12, EEF1B2, TUB, ULBP1, DDIT4, NIFK, MKKS, COQ8A, NTHL1, BRIX1, NOL11, XPO4, DUS3L, RPP40, PPAN, PAK1IP1, TEAD4, CDCA7, UTP14A, PMM2, NPM3, JPH1, PSMB10, PDXK, NOLC1,
CEBPG, NDUFAF4, IPO5, MIEF1, EPRS1, TFB2M, BHLHE40, ZDHHC23, BZW2, WDR43, GRPEL2, PRMT3, LTV1, ESYT1, DDX10, DHX37, DMAC1, ATAD3A, KICS2, RXYLT1, PUS1, ASNSD1, VGF, PAICS, ZFAND1,
HK2, MRPS17, NAT10, POLE3, POLR3K, CEBPB, NR2C2AP, ADSS2, LTBP3, GEMIN4, RCN3, UTP14C, ZNF593, UCK2, RRS1, POGK, HSPE1, NABP1, RRP9, GAR1, LGI2, CHCHD4, EEF2KMT, ZNF770, WDR74,
GPATCH4, ENTR1, EBNA1BP2, TTYH2, GPD1L, SLC25A19, ECE2, INO80, SRFBP1, LRRC8D, DDX31, EIF4EBP3, AJUBA, PSPH, RRP7BP, WDR4, FAM86B2, DCTPP1, PRNP, CYP2J2, SMPDL3B, RRP12, SLC12A9, PDXP, ABCF2-H2BK1,
STEAP3, RPIA, OGFOD1, FAM86B1, NOL6, RPF2, APEX1, COA7, UBIAD1, METTL1, ABCF2, RCC1, WDR12, NOPCHAP1, MRPL4, RAB3IL1, RANBP1, DLL3, SLC6A9, COX10, SLC25A26, RPS24, HAUS7, TIMM10, GART,
RCL1, QTRT2, DNAAF5, MAK16, REXO4, ELP2, CMTM7, THEM6, RRP7A, MOCOS, NUP35, LYSMD2, PA2G4, WNT10B, POLR1E, XPO5, SRPRB, NOP56, BOD1, GALNT18, BID, PUM3, PPAN-P2RY11, PWP1, ADM2

Gene list: PMC4494960-oncotarget-06-12587-s002.xlsx-LNCaP MYC Microarray-Table S1 MYC
Study: PMC4494960
